Gene list: DMTF1
Species: Homo sapiens
Database: Harmonizome dataset Pathway Commons Protein-Protein Interactions
Description: cyclin D binding myb-like transcription factor 1. This gene encodes a transcription factor that contains a cyclin D-binding domain, three central Myb-like repeats, and two flanking acidic transactivation domains at the N- and C-termini. The encoded protein is induced by the oncogenic Ras signaling pathway and functions as a tumor suppressor by activating the transcription of ARF and thus the ARF-p53 pathway to arrest cell growth or induce apoptosis. It also activates the transcription of aminopeptidase N and may play a role in hematopoietic cell differentiation. The transcriptional activity of this protein is regulated by binding of D-cyclins. This gene is hemizygously deleted in approximately 40% of human non-small-cell lung cancer and is a potential prognostic and gene-therapy target for non-small-cell lung cancer. Multiple transcript variants encoding different isoforms have been found for this gene. [provided by RefSeq, Dec 2008] (NCBI Entrez Gene Database, 9988)
Link: http://www.ncbi.nlm.nih.gov/gene/9988
Set type: interacting protein
Association: protein-protein associations from low-throughput or high-throughput protein-protein interaction data
Measurement: association by data aggregation

Genes (10):
SRA1, MAX, CCND2, CCND1, CCND3, TP53, MYC, TAF1, ATF7IP, E2F1
